# Smith-Lemli-Opitz Syndrome pathway

Organism: Rattus norvegicus
Source: Rat Genome Database Pathway Ontology annotations
Evidence codes: ISO sequence orthology

An autosomal recessive disorder due to altered cholesterol metabolism.

Genes annotated directly: ISO from SMPDB (22):
Cyp51 Ebp Sc5d Msmo1 Acat2 Fdft1 Dhcr24 Hmgcr Lss Lipa Sqle Ggps1 Fdps Tm7sf2 Pmvk Hmgcs1 Hsd17b7 Nsdhl Mvd Soat1 Idi1 Mvk

Identifier: PW:0001650
Synonyms: Rutledge lethal multiple congenital anomaly syndrome pathway; Smith-Opitz-Inborn syndrome pathway
Parent terms: is a inborn error of lipid metabolism pathway; is a inborn error of steroid metabolism pathway
